histone H4K12ac reader activity
Sus scrofa, Gene Ontology annotations

A histone reader that recognizes a histone H4 acetylated at lysine 12.

Identifier: GO:0140011
Parent terms: is a histone H4 reader activity
Aspect: molecular function
Evidence codes: IEA electronic annotation

Genes annotated directly (2):
- BRD2 (bromodomain containing 2): enables, IEA
- BRD4 (bromodomain containing 4): enables, IEA
